ARID2 (AT-rich interaction domain 2)
Homo sapiens, ChEA3 tissue library, heart

Content: genes co-expressed with the factor in samples of this tissue

Co-expressed genes (300):
NUP155, REST, MPHOSPH9, ZNF660, QSER1, ZNF43, SETD2, MCM8, ZNF124, ZNF708, ZNF714, ZNF85, NUP153, XRCC2, NIPBL, DICER1, ZNF678, ZNF207, BRIP1, SLX4IP, RAD54L2, ZNF644, PRR14L, SP1, LRP6,
CENPC, ZNF254, UTP20, ZNF445, TOPBP1, ICE2, PDS5B, RNFT2, ZNF737, ZSCAN12, RBM12, ZGRF1, ZNF681, CBX5, POU2F1, CHD8, ZBTB34, ZNF426, PRKDC, ZNF551, TET1, SUV39H2, RBL1, JMJD1C, TNKS,
LIN54, SLC60A2, KIAA1958, ZNF107, ZNF606, LIFR, SMARCAD1, KDM6A, BAZ1B, ZNF451, PBX1, RFX3, SMAD2, ZDBF2, CKAP5, CPSF6, FUBP1, ATP6V0A2, CNOT1, TJP1, CHD6, FIRRM, MAGI3, TCF20, RBM26,
FAT3, ANGEL2, ZNF35, ATAD2B, ZNF852, GEN1, ZSCAN25, STRBP, U2SURP, CPAP, AGO1, N4BP2, WDR35, RTTN, SENP5, NOL9, FLVCR1, MRPL42, MSL2, ZNF134, TLK2, ZNF138, CFAP221, CNTRL, BMPR1A,
ARHGAP32, ANAPC1, ZNF430, ANKRD17, MDM4, INTS2, SENP1, ERCC6L2, WAPL, RAPGEF6, CCDC138, KIF18A, ZNF141, ZNF792, BDP1, NUP160, NUP50, HELLS, MIS18BP1, TPR, RANBP2, CCNT2, ZNF236, TUT4, DMTF1,
PAXIP1, ZNF557, SIN3A, ZNF623, CCDC14, ZNF195, ZNF93, ZNF92, CSPP1, EBLN2, ZNF587, PSMD10P1, TIAM2, H1-3, ICE1, SCAF8, PCDH7, HUWE1, DENND11, MTPAP, SPICE1, ZNF318, ACVR2B, TTC17, POMK,
CEP95, TRIM33, ESCO2, BPTF, TTI1, KIF15, ZNF268, ZNF850, EMSY, STIL, ZKSCAN3, NUP205, DTL, UBN2, ZNF776, MEIOC, ZMYM4, ADAM22, GRK3, SFPQ, POLD3, TP53BP1, CDKAL1, HACE1, CTTNBP2,
TTC28, FANCD2, XRCC5, ZSCAN29, SYNRG, ATF7IP, DNA2, ZBTB8B, MBTD1, GSTCD, PTBP2, ZNF730, BTBD7, MAK, DDX52, ZNF519, EZH2, CEP350, WNK3, CDK6, ZRANB3, ASPM, MEIS1, SMAD9, HELB,
DDX18, ZNF521, STOX1, NEMP1, MID1, CSE1L, TBC1D31, ZNF431, GPATCH2, ADGRL2, PIK3C3, CEP162, PUM1, ZNF480, NCBP3, SMC3, MSH6, POLE, TPM3P9, FAM169A, FBXO5, SUDS3, ZNF652, RBBP8, PHACTR2P1,
CCNJ, S100PBP, ZIK1, FZD3, ABI2, IPO9, ZFP62, HEATR6, SECISBP2, HIVEP1, MCM10, VEZT, LRIG3, ZNF518B, FAM135A, NSD3, CCDC150, WDR76, CCDC77, CHD2, RP11-255H23.2, APAF1, NDC1, ZNF780A, MTF2,
TIA1, POFUT3, MEX3C, HTT, MAP3K4, DDHD1, GPALPP1, USP51, MMS22L, SMC1A, PYGO1, DNAJB7, UBR5, KMT2A, ALMS1, RNF168, PWWP2A, SELENOI, ZNF571, KANSL1, KIAA0753, POLA1, TCF12, ZNF507, KIF24,
MSH2, SIMC1, ESCO1, MED17, ZNF462, CELF1, AHCTF1, ZNF543, LATS1, ZNF608, RFC3, ZNF460, PELI2, TMPO, AGO3, PRRC2C, WDR19, CTCF, CEP290, POGK, HAUS6, AKAP5, SLC35B4, GINS1, GXYLT1
